Organism: Homo sapiens
Source: KEA3, The Kinase Library library
Content: substrates predicted from peptide-array kinase motifs

Predicted substrates (841):
RARA, ARCN1, RBM5, SLA2, MELK, POU2F3, AQP2, LIN9, ATF1, PRDX2, CDX1, ZC3H13, YWHAZ, NCBP1, SRSF12, HEXIM1, TMEM100, AFAP1L2, PKD2, BNIPL, IL1A, CEP170, YJU2B, MLLT3, KDM3B,
PCNT, PAK4, FXYD1, LLGL2, CDR2L, SSH1, RAB18, LAG3, BRAF, ZC3H11A, ZNF106, MEPCE, H2BC3, BRPF1, RRAD, PLD1, MARCKS, POU3F2, NGEF, POU2F1, PYGO2, BOD1L1, SUN1, LYST, IL2RA,
ARHGAP23, SYNE2, ARHGAP22, S1PR1, SLC18B1, RIMS2, YWHAG, ZNF691, EMD, PPP1R3G, SASH1, TNNI3, BDP1, GOLGA8J, SPN, IRS2, PRKAG2, PLPP7, RNF157, RPL15, CYTH2, PRKD1, SEC23A, CCDC88B, PHF3,
GLI3, ADRB1, MAP4K4, KIF2C, PIMREG, ARHGEF19, PLXNB1, SYN1, ERBB2, IRF2BPL, CREB1, EPS8L2, ACIN1, MYD88, RALGAPA2, FBF1, DMXL2, FOXP1, TERF2IP, SACK1G, ZNF318, ATAD2, HPS5, PRPF38B, SMCHD1,
NELFA, ULK2, ZFR, PYGM, BRWD3, CDK12, TTC39B, RNF31, MORC3, CHD1, RSBN1, PIP5K1C, SHROOM3, TUSC2, SENP2, DENND5B, TRIT1, STK10, SAP30L, EHBP1L1, KCNMB4, HUWE1, SOS1, PELI1, LAMTOR4,
KAT5, SPEN, TACC2, MTMR10, ARFGEF2, CDK17, RUNDC1, MVD, LARP7, HIPK2, CAMK2A, PPP1R10, CYB5B, SUFU, SIPA1L1, MSANTD4, RAPGEF2, MPHOSPH8, SMARCB1, IRS1, RARG, NEK4, PHC3, ZMYND8, DGAT1,
ATL2, PATJ, GABRB1, ATRX, SLF2, FRMPD3, SIAH1, HELZ, ARHGAP19, CMYA5, PDE4D, PHF2, MYBPC3, DEPDC5, HMBOX1, ATP1A1, RASD2, ZFP36L1, PHETA1, MAP4K3, SSH2, CDC42BPA, RGL1, SLC12A5, PLEKHG2,
KLC2, LEMD2, SLC6A15, RABEP1, CCNYL1, PPP1R12A, ATOSB, NIN, SSH3, DENND2A, GNA12, MARK1, RIF1, PLEKHA3, KIF2A, CIC, CDK14, DGUOK, PIGX, UBR1, ARRB1, PDE10A, HSPB6, P2RY2, SNX4,
NUMA1, NAV1, GON4L, SSTR5, ARAP3, SUPT16H, SRSF10, LYAR, SOX9, LIMK2, GABRB3, SYMPK, SETD1A, MN1, SLC8B1, CDC42EP1, ALKBH5, LTF, SECISBP2L, MYO1F, ULK1, MICALL1, CDC27, CHEK1, PRPF40A,
KIAA1217, EML3, BTK, TWIST1, PRL, KIF13B, DMXL1, DSP, RND3, RUFY1, SON, PPFIBP1, DR1, SORBS2, PRM2, ATF7-NPFF, OSBPL5, CLIC6, SRF, ARHGAP11A, MUC16, VANGL1, STK11IP, PDE1C, SLK,
MYOF, NFATC4, DDA1, CDK16, NLGN2, CARD11, LRCH3, RUNDC3A, TRIM3, GAS2L1, MAPKAP1, ELF3, PPP2R5D, MARCHF7, PRPF8, LRPAP1, GOLGA8H, LYL1, SALL3, RHBDF2, DUSP7, DPYSL2, CYS1, RIPK1, XAF1,
CRACD, KCTD5, MCTP2, STRADA, DOCK5, SUCO, PPP1R12C, TRPS1, CENPA, GLI2, MAP4K1, SP100, PPP1R1B, DLGAP4, PNN, KLF5, CDKN1A, PANK2, RAI14, SPEG, ATXN1, GPR161, ASH1L, TRPM4, RIMS1,
KIF16B, APTX, HBP1, IRF2BP2, RASGRF2, PYGL, ZNF518A, RPL13, IQGAP2, LIMCH1, CDCA7, ATR, NFATC2IP, SMARCC1, RALA, PREX1, GAS7, NET1, MCOLN2, PPP1R16B, TDRP, SHTN1, MYO7B, UBE2J1, ZNF687,
COL16A1, PHACTR2, RASGRF1, SEPTIN1, GAB3, SH3RF1, ZNF512B, PRR14L, PFKFB3, RAPGEF6, ANKRD33B, FKBP15, BCL9L, KSR1, PTPN14, TP53BP1, SIPA1L3, SHCBP1, PDE11A, MAP2, DENND4C, CTR9, PDZD2, ARHGAP21, KCNA1,
MATR3, RAP1B, CAMK2D, FBXO41, FHIP1B, AURKC, PBRM1, BCL2L11, KCNK13, PLK1, LURAP1, TPH2, TMEM131, MEX3C, ETV5, SLC3A2, EVI5, SNX3, LATS2, EDC3, PABIR2, SYT17, TEX2, GTF2I, SRRM2,
CTBP1, MARK4, APOBEC3B, MPZ, ARHGEF17, CHRND, PCLO, SNX2, DAPK1, CHERP, NSD2, PPM1H, KRCC1, MS4A1, NUP133, ZBTB44, ANKRD34A, NF1, TMEM217, HSP90AB1, ATF7, MRPL17, GOLGA8T, CHKB, ARHGAP9,
CDK18, GOLGA8M, MAST2, CACNA1C, GPSM2, RSF1, PITPNM2, SH3PXD2A, ATG2A, FRMD4B, AGAP3, PRR5, GOLGA3, ARHGAP39, USP6NL, PHLDB1, TRPV1, RPL28, TJP3, CUX1, PFKFB2, CHD8, EP400, SH3RF3, LIPE,
SIK2, TRA2B, PRKD2, PRDM2, MALT1, THEMIS2, JUP, TMEM94, PLIN1, CASP9, BAHD1, TFRC, CASKIN2, NHS, MIIP, EI24, PI4KB, POLR2M, MAP3K2, PRICKLE1, ROCK2, SCARF1, SLITRK4, QARS1, ABLIM1,
ADRB2, TRPM7, WNK4, SCAP, INF2, RIPOR2, CDK13, TTC14, PPP1R12B, MITF, MPIG6B, SF1, PPHLN1, WDR62, GIT2, DTWD2, SNX1, MAP7D3, SCAF1, RBM15, SOWAHA, LUZP1, PPIP5K2, SNX12, CDCA2,
CCDC120, TAF15, BCAR3, TNIK, UBE2O, MEF2D, PRDX5, GPR15, PIGB, LRRC28, MAGED2, GOLGA8K, NUFIP2, GPATCH2, SKI, CCDC86, RGS18, ORAI1, CRYBG1, WWC3, BAG6, PAK3, YWHAB, LRRC41, MYO1E,
SRSF2, ARFGAP1, NCOA6, PROM2, AEBP2, TP53RK, RASAL2, STAR, PRICKLE2, TSPYL2, WDR81, TAGAP, TFEB, ARHGEF12, ARHGAP31, GDPD5, KDM2B, RSRC1, JPT1, EMSY, RNF111, ZC3HAV1, BNIP3, RASAL3, WDR43,
CCAR2, FEZ2, DDX20, TCOF1, ARID4B, RASIP1, SLC14A2, USP34, WT1, KNL1, ALS2, ADGRG7, NUCKS1, LMO7, NCF1, TOR4A, ETV1, RPTOR, MAN2C1, NOL8, OSBPL11, TH, CHN2, SARM1, KCNJ1,
PALM2AKAP2, NEO1, PHC2, RCSD1, ABLIM3, SCLT1, WRNIP1, MYO3A, RASGRP2, ING5, ALPK3, AGAP2, KIF14, PRKDC, TRA2A, ZCCHC17, MTUS1, DESI1, GATA3, DVL2, FAM47A, GATA4, AURKB, KSR2, RNF19A,
SH2B3, UBR5, KCNN2, CAAP1, CHORDC1, RASSF1, NADK, SRMS, WDR26, BMP2K, HEXD, KMT2D, CFTR, BRCA1, LRRFIP1, NUMBL, ZC3H11B, PDE3B, SGPP1, CCNY, PRKD3, KCTD8, DLG5, MYBBP1A, DENND2C,
PARD3, CENPC, KCNJ16, KIF23, KCNK3, CLK3, GUCA1B, CDC25B, SENP7, CREBZF, PLCL2, RECQL4, ZNF337, DSN1, GLCCI1, ARID4A, MAP3K7, MAP7D1, PTPN12, KCNK9, PCNX1, FNBP1, PLEKHG3, SETMAR, SELENON,
NCOR2, EPB41L3, SLC43A2, DMAP1, RBM8A, PYGB, ARHGAP17, LRRFIP2, NCAPD3, RPL34, GPATCH8, MARK3, NUMB, HNRNPU, PKP3, PABIR1, HEATR3, NGDN, OBSCN, SRRM1, ATP11C, DENND6A, PTPDC1, SUPT6H, PIANP,
SYTL1, TRPM8, MLPH, GCOM1, MYO9B, RBM15B, DLC1, RLIM, CHD2, ANKRD34B, IGF2R, TBC1D30, SPECC1L, LRP2, SLX9, SUGP2, NCOR1, KCNH2, TBC1D5, PLEKHA6, PLEKHA5, TFE3, CHGB, MAST1, P4HA1,
DGKZ, PPP1R8, WBP1, INCENP, DISP2, MICAL3, BAZ1B, PARP10, GRN, SETX, SLC66A2, CCR7, BRSK2, ESR2, KIF20B, CLK4, CDC25A, KIAA1671, SETD2, UBA1, KIF4A, TPH1, APOBEC3G, SRCAP, RREB1,
GTF3C1, GYS1, NBEAL2, AKAP12, PHACTR4, PIKFYVE, GRWD1, CDKN1B, CIT, KMT2A, CGNL1, AR, TMED8, OFD1, USP40, MYH15, MDM2, EPSTI1, ZNF212, KAT6A, PPP2R5C, RGCC, NUDC, AICDA, RYR2,
RBM34, DUOX1, DAPK2, JADE2, WNK1, IRAG1, HSD17B11, SAV1, RACGAP1, ZNF609, SNIP1, CTNNB1, PRICKLE3, ARHGAP27, PTPN13, GTSE1, MB21D2, ACTL8, NCAPH, CEP128, PLEC, ALDOC, CAMK2G, CAD, GRK7,
MKI67, EPS8L1, DOT1L, PRDM1, PDCD4, POLR3C, NIBAN1, SNRK, KCNN3, GRIN1, JMY, ZFC3H1, PLIN5, RIMS3, NOP2, SAFB2, TBX15, FAM110A, KCNK2, FOXP4, CD163L1, HERC1, P3H3, ZFP91, GANAB,
JAKMIP3, EIF4B, SYNC, NOP56, STIM1, EIF4G1, STK11, MAP3K11, REM2, PPP1R13L, GPR174, DUSP9, UHRF1, NRIP1, MINK1, MAP4K5, RFFL, DOCK2, ZFP36L2, NIFK, CASKIN1, MIDEAS, PLCL1, IER2, CCDC88A,
JMJD6, FRY, BRWD1, CTDSPL2, PLCG2, DEPTOR, ESR1, MAST4, REM1, EXPH5, MLXIPL, BRD1, MRM2, SMARCAD1, SBSPON, ARHGAP20, FHOD3, RAP1GAP2, RPS6, PDE3A, DCLRE1A, USP13, IMMT, KCTD15, ARHGEF7,
NFATC2, TACSTD2, KLC4, EXOC3L4, PML, PRKCA, DCAF10, ARHGEF26, CRYBG3, THOC5, TTN, SACK1B, POU5F1, LARP1, ABI3, EOMES

Kinase: MYLK4 (myosin light chain kinase family member 4)
